interspecies interaction between organisms
Homo sapiens, Harmonizome dataset GO Biological Process Annotations 2015

Any process in which an organism has an effect on an organism of a different species. (Gene Ontology, GO_0044419)

Link: http://amigo.geneontology.org/amigo/term/GO:0044419
Set type: biological process

Genes (706):
GTF2F2 KIN CUL1 TOP1 RHOA PPIA SMARCB1 PSMD8 ITGA2 NUP214 TBP BANF1 RPL26 LIG4 RBCK1 CLEC4M CHMP2B PSMC5 RELA RAB1B VCAM1 ATF7 RPL28 APOE FURIN
CHMP2A PSMB2 LEF1 RNF216 SLC11A1 VDAC1 IL2RG PSMA6 UBN1 EPHA2 GTF2F1 PSMA7 SLC1A5 KPNA2 TCP1 KAT5 PML DDX39B CXCR6 RPL3 ERCC3 SERPINB9 RTRAF PSMA1 PSMD7
RPLP1 ISG15 ATG5 ELOA CCL1 NTRK3 CXADR APOBEC3G USP7 RPL8 IST1 RPLP2 HTATSF1 BICD1 RPL12 TAF13 TPR PILRA ICAM1 MAVS RTN3 ATP6V0B RPS19 KPNA3 RPL7
EIF4H CDK13 AP2M1 SERPINB3 PSMB10 NUP98 ATP6V0A4 PACS1 HAVCR1 SLC22A5 PSMA2 CLDN9 SLC20A2 VPS18 ZMYND11 ITGB3 TFRC PSME2 GRB2 RPL30 NCF2 VPS28 RCOR1 TSG101 NELFB
DDX6 ATP6V1A RNMT RPS17 NPM1 ATP6V0C PABPN1 PSME3 CD81 DDB1 RPS13 CENPA RPS11 NMT2 CCL3 TARDBP BRD4 KPNA1 AP1S1 CD209 XPR1 TAP1 B2M IDE EIF2AK2
PSMD13 COPS6 SEPTIN6 THOC5 THOC1 CCDC86 RNGTT CTBP2 PARD6A KLC1 VIM ATP6V1C2 ITCH KRT7 PSMC1 AAAS POLR2G ITGAV PAAF1 HMGA1 PSMB9 RAD23A POLR2C BTRC EFNB2
POLR2A TAF12 KAT2B THOC7 NUP58 VPS37A TAF4 CHMP4B WDR48 UVRAG GTF2E1 TAF9B PSIP1 RPL5 RAB11FIP4 CENPU HSPA8 RPL36 MMP1 PSMA4 PSMB11 RPL24 ATP6V1E1 ITGB1 RPL10A
FYN RANBP2 ATG16L1 CREBBP FADD HDAC1 RPL27 UBE2I FAM111A TUSC2 VRK2 NUP153 RPS6 RPL13A BIN1 RPL14 PSMD4 CCNT1 TCIRG1 MFGE8 COPB1 HNRNPA1 GTF2E2 SNW1 EP300
NCBP1 CX3CR1 AP2A2 CAV1 CD1D HPN ATP6V1D SSRP1 TBC1D20 VTA1 RSAD2 NUP210 LTBR PDCL3 RIGI RPS25 RPS3A RPS7 TAP2 CCNT2 RPS20 ATG16L2 NFX1 GBF1 RPS10
F11R SGTA POU2F3 THOC3 RPS21 CTSG DYNC1I2 APCS PDGFRA UBR4 PSMB6 AP1S2 XPO1 RAD50 SUPT5H KPNB1 XRCC6 THOC6 NUP188 TNIP1 APOA2 MICA TRAM1 SLAMF1 CDK9
SRC NCBP2 RPL4 ATP6V1B2 FCGR2B CD200R1 RPS3 RBX1 CARM1 ZYX ZNF639 RALA MICB TMEM250 SP110 PRMT6 CYBA TAF5 TREM1 TAF2 VAMP8 NUP93 LCK SP100 CHMP7
ACKR3 WWP2 HSPD1 NUP37 TAF1L PSME1 RACK1 DAG1 NFIA NPC1 PSMD14 VPS16 ITGA5 RPL9 ALYREF TP53 SLC25A6 IVNS1ABP SMARCA4 PDZD8 CUL5 IL2RB ATP6V1E2 NECTIN4 VPS4B
MDM2 PSMD12 RBL1 RRAGA CPSF4 NUP42 RPL18 NCF4 POLR2E ZC3H7B DHX58 SNAPIN SUV39H1 RPS27A EIF4A2 VAPB REST AQP1 NMT1 ITGB6 AP2S1 UBE3A INSR E4F1 SP1
VPS37D BECN1 MBL2 SPEN TAF1 DYNLT1 PSMD6 RBM15B ULBP3 RPS15A RPS9 AP1G2 POLA1 PSMB4 CD4 RPLP0 DCAF1 GADD45GIP1 SUPT16H C1QBP BNIP3 CXCR4 RPL39 TAF9 TLR2
PSMD10 CCNK RPS24 TRIM22 DDX3X GTF2A2 RPS14 RPS23 CRTC1 ATP6V0A2 ELL CTBP1 CD46 CAV2 CREB3 POLR2F HCK IPO5 MVB12B TAF4B ACE2 ATP6V1B1 MAGI3 RAE1 CHMP4C
ATG7 LAMTOR5 RPL27A AP1G1 IKBKG RPL35 PTX3 YTHDC2 ELOC GTF2H1 AP1B1 EIF4E PLCG1 NEDD4 RPS28 BCL2L11 CD8B EPS15 RPL37A NOS3 UBP1 ATP6V1H PSMB5 MPDZ RAB1A
SF3B2 RPL26L1 CBX5 RPL3L TRMO NELFA NOS2 VAC14 GFI1 NXF1 CCL2 POLR2J BNIP3L FBXL2 UCKL1 TFAP4 KDR AMBP VPS37B NUP43 RPL7A DPP4 XRCC4 ATP6V1G1 SMAD3
PSMC2 RB1 ATP6V0D1 WWP1 RPL31 CYBB STAT3 RPS4X STAT1 ATF7IP ARF1 GRK2 CFLAR POM121 NCF1 MAPK3 IPO7 PRKN NUP155 CRTC3 MAPK1 AP1M1 ALB FBXW7 RPL19
CD80 RPS27 CTDP1 RPS15 DYNLL1 NFKBIA STAT2 RPL23A POLR2I PSMF1 PSMB1 SCARB1 PPIB DERL1 GTF2H4 ATP6V0A1 TAF11 PSME4 AP2A1 HTATIP2 ATP6V1G3 CD247 RPL36A FKBP8 RPL13
ITGB7 CEBPA PSMD1 NUP54 VPS4A RPS2 ACY3 CALCOCO2 NUP133 C9 ATP6V1F TYMS LDLR RXRA RPL38 PSMC3 MVB12A BUB1 CUL2 GTF2A1 PSMA8 RPL6 CASP8 TBK1 PSMB7
MITD1 POLR2B RPS12 CAMP CREB1 NELFE SUPT6H CUL4A CHMP1B PSMD9 KCTD5 BAD APOBEC3C LMBRD1 BAX SIRT1 KRT19 SLC52A1 LTF EFNB3 NUP35 DEK NUP160 VCP PSMA5
HMGA2 IL16 SLC52A2 TAF6 ACOT8 SRPK1 GUCY1A1 SUPT4H1 KRT8 SATB1 CCR3 DOCK2 RPL37 CUL7 RPL11 NEDD4L ANKRD17 RPL32 NUP88 SLC25A5 TRIM25 POLR2H AXL RPL10 ATP6V1C1
LAMP1 TSPAN7 RPL18A RPS5 NECTIN1 GPX2 VPS37C RPL21 CCL5 TAF3 RPL34 BCL2L1 EIF4G1 HCFC2 RPS18 UBB RAB43 RPS29 ATP6V0D2 PSMB3 PDCD6IP KRT18 IRF3 GAS6 MAP3K5
NUP50 CCR5 PAK2 ELANE KAT2A CHMP6 ANPEP RAN NUP205 IFIH1 SCRIB CLDN6 RPL22 GTF2H3 MSH6 ATP6V0E2 UBA52 CLDN1 NUP107 HYAL2 EIF4G3 DYNC1LI1 TCEA1 NLRX1 CHMP5
NUP62 SLC25A4 TGFB1 RAC1 XRCC5 TNPO1 MDFIC SEH1L PCSK5 CD55 LRSAM1 PSMD2 ATP6V0E1 PSMD3 NOS1 CDK7 HPX CAMLG USP6NL PPID GPX1 HCFC1 KARS1 PACS2 PIK3R1
DDX11 NELFCD CCNH RBM15 INPP5K HIPK2 DMBT1 HNRNPK SYNCRIP AP2B1 RPS4Y1 KDM4A AP1M2 LYN CD28 TRIM23 FDPS SND1 RPL41 THOC2 RPL35A POLR2D AP1S3 MRE11 FBLN1
UBC PSMD11 RPL15 GTF2B RPSA EIF4A1 PSMB8 RANBP1 RAB7A SKP1 CHD1 GYPA DLG1 TRIM5 ERCC2 PVR POLR2L CCR2 IFIT1 RCC1 VAPA WAPL CDC25C CD93 UNG
ELOB IL6ST ABCE1 PSMA3 TNFRSF14 PC SIVA1 IRF7 POLR2K CRTC2 RPL29 RPL23 ELMO1 TAF10 TNFRSF1A SRCAP ATP6V1G2 CD86 MNAT1 DAXX NUP85 JUN SYK PSMD5 YWHAE
RPS8 RPS16 PSMC4 CLEC5A PSMC6 CHMP4A
